negative regulation of intracellular signal transduction (GO:1902532)
Mus musculus, miEAA, GO Annotations indirect mature

microRNAs (5):
mmu-miR-30e-5p, mmu-miR-149-5p, mmu-miR-221-3p, mmu-miR-26a-5p, mmu-miR-181a-5p
